Organism: Schizosaccharomyces pombe
Source: Gene Ontology annotations
Aspect: cellular component
Evidence codes: IEA electronic annotation

Genes annotated directly (3):
- cul1 (cullin 1): part of, IEA
- cul4 (CLRC complex subunit, cullin 4): part of, IEA
- cul3 (cullin 3): part of, IEA

Further genes annotated to more specific terms (27):
- apc15 (anaphase-promoting complex platform subcomplex scaffold subunit Apc15)
- cut23 (anaphase-promoting complex TPR lobe subcomplex subunit Apc8)
- rfp2 (SUMO-targeted ubiquitin-protein ligase subunit Rfp2)
- mfr1
- rfp1 (SUMO-targeted ubiquitin-protein ligase subunit Rfp1)
- apc11
- apc2 (anaphase-promoting complex cullin family subunit Apc2)
- cut20 (anaphase-promoting complex platform subcomplex scaffold WD repeat subunit Apc4/Cut20)
- rbx1
- fbh1
- hcn1 (anaphase-promoting complex TPR lobe accessory factor subunit Hcn1/Apc12)
- skp1
- apc13 (anaphase-promoting complex TPR lobe accessory factor Apc13)
- cut9 (anaphase-promoting complex TPR lobe subcomplex subunit Cut9/Apc6)
- apc14 (anaphase-promoting complex subunit Apc14)
- slx8 (SUMO-targeted ubiquitin-protein ligase E3 Slx8)
- apc10 (anaphase-promoting complex substrate recognition subunit Apc10)
- nuc2 (anaphase-promoting complex TPR lobe subcomplex subunit Apc3)
- cut4 (anaphase-promoting complex platform subcomplex scaffold subunit Apc1)
- slp1
- raf1
- apc5 (anaphase-promoting complex platform subcomplex scaffold TPR subunit Apc5)
- pop2 (F-box/WD repeat protein Pop2)
- raf2
- rik1
- clr4 (histone lysine H3-K9 methyltransferase (Suv39) Clr4)
- pop1 (cullin 1 adaptor protein Pop1)

GO term: nuclear ubiquitin ligase complex
A ubiquitin ligase complex found in the nucleus.
Identifier: GO:0000152
Parent terms: is a ubiquitin ligase complex; is a nuclear protein-containing complex
Child terms with annotated genes: anaphase-promoting complex (15); SUMO-targeted ubiquitin ligase complex (3); nuclear SCF ubiquitin ligase complex (6); CLRC complex (6)
